Organism: Candida tropicalis MYA-3404
Source: Gene Ontology annotations
Aspect: molecular function
Evidence codes: IEA electronic annotation

Genes annotated directly (2):
- HAK1 (Hak1p): enables, IEA
- TRK1 (Trk1p): enables, IEA

Further genes annotated to more specific terms (3):
CNH1, TOK1, WAL1

GO term: potassium ion transmembrane transporter activity
Enables the transfer of potassium ions (K+) from one side of a membrane to the other.
Identifier: GO:0015079
Synonyms: potassium transporter activity
Parent terms: is a metal ion transmembrane transporter activity
Child terms with annotated genes: potassium channel activity (2); potassium:proton symporter activity (1); solute:potassium antiporter activity (1)
